Bardet-Biedl syndrome 11
Homo sapiens, Rat Genome Database disease ontology annotations

A Bardet-Biedl syndrome that has material basis in mutation in the TRIM32 gene on chromosome 9q33.

Identifier: DOID:0110133
Synonyms: BBS11
Parent terms: is a Bardet-Biedl syndrome
Evidence codes: EXP inferred from experiment; IAGP association of genotype and phenotype

Genes annotated directly (1):
- TRIM32 (tripartite motif containing 32): EXP from CTD; IAGP from OMIM
